Organism: Homo sapiens
Source: ChEA3 tissue library, colon
Content: genes co-expressed with the factor in samples of this tissue

Co-expressed genes (300):
HECA, FBXL3, KAT2B, RNF19A, ABI1, SERINC1, CCNDBP1, FCHO2, FOXO1, IFNAR1, SATB1, EIF4E3, KLHL24, CDC42, YPEL5, ITSN2, PCMTD1, IRF2, N4BP1, CHMP1B, NCOA4, SH3BGRL, PCGF5, CREBRF, TLR7,
STXBP3, MTMR10, AGO4, PPP1CB, ARL6IP5, RP2, IL6R, SOS2, CCNG2, SNAP23, LPIN2, BACH1, TXNIP, PPP1R3B, SLC12A6, CREBL2, BIRC2, NBR1, NCOA1, NPM1P25, GNAQ, RMND5A, FBXL5, BNIP2, MORC3,
FAM8A1, RP1-241P17.4, UBR2, RRAGC, PLXDC2, EZH1, ANKRD12, DAPK1, STK17B, RBL2, RASSF3, RPL12P27, MTMR3, CTDSP2, YPEL2, BICRAL, TMEM140, MYLIP, FNBP1, JAK1, PNRC1, DOCK11, EPC2, MAP3K2, SSH2,
SMARCA2, NUMB, PICALM, PELI2, ABCA1, SUSD6, PAFAH2, TAX1BP1, TAPT1, GSAP, MARCHF8, TPT1P9, ARHGEF6, TLE4, CYLD, VDAC2P3, ITM2B, RPL3P6, KBTBD2, SNRK, EEF1A1P29, ANTXR2, LYST, CNOT6L, PPM1A,
ASAH1, CELF2, EEF1A1P14, CDC42SE2, MXD1, NDUFB8P2, ANGPTL1, TBXAS1, ANKRD13A, CAT, GBP2, EEF1A1P34, DUSP22, RPL7P12, FOXO3, IGLCOR22-1, RESF1, RPSAP39, PLCL2, ARID4A, SHOC2, HIPK1, UBL3, RIGI, EPS15,
TUT7, PIK3CG, TLR6, PTPRJ, RPL21P44, ATP5F1AP3, IGHV3-25, PPM1B, AC006449.1, AC006449.2, WDR26, LEPROT, TMCC3, RPL7P18, WBP1L, GAB1, RPL13AP23, RNF38, DPYD, IL13RA1, RP11-615I16.1, MYL6P5, TNKS2, ZNF33A, H3P44,
DENND4A, PSEN1, CTD-2550O8.7, EEF1A1P25, PLXNC1, HIVEP2, AC018738.2, MAP3K1, RPL18P13, AC009286.1, RP11-254G11.1, NAMPTP1, IGSF6, TBC1D15, RPL5P1, INSR, DAZAP2, DOCK2, RPL21P10, EEF1A1P2, RP11-745O10.4, XRN1, RPS6P22, PIK3CA, MBP,
FGL2, RPL4P1, RPL21P17, CEP85L, RASA2, RAB8B, HIPK3, GAB2, GLUL, RP11-214N15.5, RP11-112J1.3, RP11-7F17.1, EEF1A1P33, RP11-796G6.1, MDFIC, RPL3P9, RPL21P11, NCOA2, RPL34P18, ASS1P9, MARF1, STAT5B, AC013264.1, MPPE1, RPL10P5,
RP11-106M7.4, NIBAN1, NCKAP1L, ITPKB, ITGA4, ATP11B, PARP14, RP3-469D22.1, RP11-564A8.4, IGLL3P, RPL15P2, PRKCB, RP11-434I12.5, VPS26C, AC008280.1, BRD10, CTB-33G10.1, RP11-157F20.1, CDK19, CBLB, EEF1A1P3, RP11-407P2.1, RP11-462L8.2, RPS17P2, RPL30P4,
RP11-73B8.1, EEF1GP8, RP11-267J23.1, PAG1, SAP30L, UBBP5, RPL37P6, RPL23AP15, RPL21P39, LPAR6, RP11-112N23.1, APAF1, CASP3, ELF1, HEATR5B, WDR37, CCR5, CTD-2245F17.3, RPL23AP44, ACTBP1, FBXO32, EDEM1, RNF13, CERT1, OSTF1,
SECISBP2L, KB-288A10.19, RB1CC1, DOCK8, CLK4, RPL23AP89, AC010240.2, RPLP0P7, IGHV3OR15-7, RP11-42D20.1, FOSL2, ATOSA, CTC-329H14.1, EEF1A1P27, EEF1A1P36, RP11-494K3.2, RPL17P44, RP11-3K16.1, MEF2A, RPL3P11, AC092641.2, RP11-113C12.2, RPL23AP96, GPR174, NT5C3A,
EGLN1, FGD6, BCL6, ITPR1, RP11-534L20.4, PPP1R12A, DENND3, RAPGEF2, ZHX2, RPS26P55, FTH1P7, RPL23AP37, FCGR2B, RPL3P8, RP11-290L1.6, RP11-767N6.2, MBNL1, EEF1GP4, CAPZA2, RPL3P5, FNIP2, EEF1A1P26, SH3GLB1, GAS7, MYL6P2

Transcription factor: HBP1 (HMG-box transcription factor 1)
